Organism: Homo sapiens
Source: Enrichr library Rummagene signatures
Set type: gene sets mined from supplementary tables of open-access papers
Resource: https://rummagene.com/

Labelled down (101):
- RPL35A (ribosomal protein L35a)
- RPL19 (ribosomal protein L19)
- RPL4 (ribosomal protein L4)
- RPS8 (ribosomal protein S8)
- RPL30 (ribosomal protein L30)
- RPL18 (ribosomal protein L18)
- RPS4X (ribosomal protein S4 X-linked)
- RPS21 (ribosomal protein S21)
- RPL36A (ribosomal protein L36a)
- RPL27A (ribosomal protein L27a)
- RSL24D1 (ribosomal L24 domain containing 1)
- EIF2AK4 (eukaryotic translation initiation factor 2 alpha kinase 4)
- RPS20 (ribosomal protein S20)
- ZNF622 (zinc finger protein 622)
- RPL7 (ribosomal protein L7)
- RPL3 (ribosomal protein L3)
- RPL34 (ribosomal protein L34)
- NUFIP1 (nuclear FMR1 interacting protein 1)
- RPS3A (ribosomal protein S3A)
- RPS15 (ribosomal protein S15)
- RPS25 (ribosomal protein S25)
- RACK1 (receptor for activated C kinase 1)
- RPL13 (ribosomal protein L13)
- RPL29 (ribosomal protein L29)
- RPSA2 (ribosomal protein SA 2)
- RPS6 (ribosomal protein S6)
- RPS2 (ribosomal protein S2)
- RPL28 (ribosomal protein L28)
- LARP4 (La ribonucleoprotein 4)
- HBA2 (hemoglobin subunit alpha 2)
- RPL18A (ribosomal protein L18a)
- RPS5 (ribosomal protein S5)
- RPL17 (ribosomal protein L17)
- DDX3X (DEAD-box helicase 3 X-linked)
- RPL12 (ribosomal protein L12)
- RPL32 (ribosomal protein L32)
- RPS10 (ribosomal protein S10)
- RPL22L1 (ribosomal protein L22 like 1)
- RPL7L1 (ribosomal protein L7 like 1)
- RPS18 (ribosomal protein S18)
- RPL9 (ribosomal protein L9)
- RPL22 (ribosomal protein L22)
- RPL8 (ribosomal protein L8)
- RPS29 (ribosomal protein S29)
- RPS23 (ribosomal protein S23)
- RPL10A (ribosomal protein L10a)
- RPLP2 (ribosomal protein lateral stalk subunit P2)
- RPS7 (ribosomal protein S7)
- RPL23 (ribosomal protein L23)
- RPS3 (ribosomal protein S3)
- EIF2D (eukaryotic translation initiation factor 2D)
- MRPL1 (mitochondrial ribosomal protein L1)
- RPL39 (ribosomal protein L39)
- RPL26L1 (ribosomal protein L26 like 1)
- RPSA (ribosomal protein SA)
- RPL14 (ribosomal protein L14)
- RPS27A (ribosomal protein S27a)
- RPS15A (ribosomal protein S15a)
- RPS28 (ribosomal protein S28)
- FXR2 (FMR1 autosomal homolog 2)
- RPS9 (ribosomal protein S9)
- RPS19 (ribosomal protein S19)
- EIF2AK3 (eukaryotic translation initiation factor 2 alpha kinase 3)
- RPL37 (ribosomal protein L37)
- RPLP1 (ribosomal protein lateral stalk subunit P1)
- RPS13 (ribosomal protein S13)
- RPL38 (ribosomal protein L38)
- RPL7A (ribosomal protein L7a)
- RPL37AP8 (ribosomal protein L37a pseudogene 8)
- MCTS1 (MCTS1 re-initiation and release factor)
- RPS11 (ribosomal protein S11)
- UBA52 (ubiquitin A-52 residue ribosomal protein fusion product 1)
- RPL15 (ribosomal protein L15)
- RPL36AL (ribosomal protein L36a like)
- RPS26 (ribosomal protein S26)
- RPS16 (ribosomal protein S16)
- APOD (apolipoprotein D)
- RPL24 (ribosomal protein L24)
- RPS12 (ribosomal protein S12)
- HBA1 (hemoglobin subunit alpha 1)
- RPL23A (ribosomal protein L23a)
- PPARGC1A (PPARG coactivator 1 alpha)
- RPLP0 (ribosomal protein lateral stalk subunit P0)
- RPL11 (ribosomal protein L11)
- RPL31 (ribosomal protein L31)
- RPL21 (ribosomal protein L21)
- RPS26P11 (ribosomal protein S26 pseudogene 11)
- EIF2A (eukaryotic translation initiation factor 2A)
- EIF4G1 (eukaryotic translation initiation factor 4 gamma 1)
- RPLP0P6 (ribosomal protein lateral stalk subunit P0 pseudogene 6)
- RPL36 (ribosomal protein L36)
- RPL37A (ribosomal protein L37a)
- RPS17 (ribosomal protein S17)
- RPS24 (ribosomal protein S24)
- GEMIN5 (gem nuclear organelle associated protein 5)
- RPL26 (ribosomal protein L26)
- SURF6 (surfeit 6)
- RPL27 (ribosomal protein L27)
- RPS14 (ribosomal protein S14)
- RPL5 (ribosomal protein L5)
- RPL13A (ribosomal protein L13a)

Gene list: PMC8226033-Table 8.XLSX-CC-Down-Unnamed 12
Study: PMC8226033
